Organism: Mus musculus
Source: Gene Ontology annotations
Aspect: molecular function
Evidence codes: IDA direct assay; IEA electronic annotation; ISO sequence orthology

Genes annotated directly (1):
- Sirt6 (sirtuin 6): enables, IDA PMID:21098266; IDA PMID:25915124; IDA PMID:28355567; IDA PMID:31002797; 3 more

GO term: histone H3K56 deacetylase activity, NAD-dependent
Catalysis of the reaction: histone H3 N6-acetyl-L-lysine (position 56) + NAD+ + H2O = histone H3 L-lysine (position 56) + 2''-O-acetyl-ADP-D-ribose + nicotinamide. This reaction transfers an acetyl group attached to a lysine residue in H3K56 to NAD, producing nicotinamide.
Identifier: GO:0140765
Synonyms: NAD-dependent histone deacetylase activity (H3-K56 specific); NAD-dependent histone H3-K56 deacetylase activity; NAD-dependent histone H3K56 deacetylase activity
Parent terms: is a histone deacetylase activity, NAD-dependent; is a histone H3K deacetylase activity
